# lysophosphatidylcholine flippase activity

Organism: Mus musculus
Source: Gene Ontology annotations
Aspect: molecular function
Evidence codes: IDA direct assay

Catalysis of the movement of lysophosphatidylcholine from the exoplasmic to the cytosolic leaflet of a membrane, using energy from the hydrolysis of ATP.

Genes annotated directly (1):
- Mfsd2a (MFSD2 lysolipid transporter A, lysophospholipid): enables, IDA PMID:26945070

Identifier: GO:0140348
Synonyms: lysophosphatidylcholine flippase activity (exoplasmic to cytosolic leaflet)
Parent terms: is a glycerophospholipid flippase activity
